microRNA set: cellular response to heat
Species: Homo sapiens
Database: miEAA, miRPathDB GO Biological process mature

microRNAs (26):
hsa-let-7b-5p hsa-miR-101-3p hsa-miR-1226-3p hsa-miR-132-3p hsa-miR-133a-5p hsa-miR-138-5p hsa-miR-149-5p hsa-miR-15b-5p hsa-miR-16-5p hsa-miR-181a-5p hsa-miR-182-5p hsa-miR-200c-3p hsa-miR-22-3p hsa-miR-221-3p hsa-miR-222-3p hsa-miR-26a-5p hsa-miR-30a-3p hsa-miR-30a-5p hsa-miR-30c-5p hsa-miR-34a-5p hsa-miR-423-3p hsa-miR-431-3p hsa-miR-5003-5p hsa-miR-505-5p hsa-miR-550a-3p
hsa-miR-744-5p
